Organism: Macaca mulatta
Source: Gene Ontology annotations
Aspect: molecular function
Evidence codes: IBA biological aspect of ancestor; IEA electronic annotation

Genes annotated directly (2):
- SLC6A5 (solute carrier family 6 member 5): enables, IBA; IEA
- SLC6A9 (solute carrier family 6 member 9): enables, IEA

GO term: glycine:sodium symporter activity
Enables the transfer of a solute or solutes from one side of a membrane to the other according to the reaction: glycine(out) + Na+(out) = glycine(in) + Na+(in).
Identifier: GO:0015375
Parent terms: is a neutral L-amino acid:sodium symporter activity; is a organic acid:sodium symporter activity; is a glycine transmembrane transporter activity
